Organism: Homo sapiens
Source: Enrichr library Cancer Cell Line Encyclopedia
Set type: genes highly expressed in a cancer cell line relative to other lines
Resource: https://portals.broadinstitute.org/ccle/home

Genes (95):
- SEPTIN8
- ACADL (acyl-CoA dehydrogenase long chain)
- ADAMTS15 (ADAM metallopeptidase with thrombospondin type 1 motif 15)
- AJAP1 (adherens junctions associated protein 1)
- BCAM (basal cell adhesion molecule (Lutheran blood group))
- C19orf81 (chromosome 19 open reading frame 81)
- C8orf34 (chromosome 8 open reading frame 34)
- CAPN13 (calpain 13)
- CCDC8 (coiled-coil domain containing 8 subunit of 3M complex)
- CCNJL (cyclin J like)
- CDH6 (cadherin 6)
- CILP (cartilage intermediate layer protein)
- CLDN10 (claudin 10)
- CNGB1 (cyclic nucleotide gated channel subunit beta 1)
- COL26A1 (collagen type XXVI alpha 1 chain)
- CYGB (cytoglobin)
- DCAF12L1 (DDB1 and CUL4 associated factor 12 like 1)
- DMRT3 (doublesex and mab-3 related transcription factor 3)
- DRC12 (dynein regulatory complex subunit 12 homolog)
- EDN1 (endothelin 1)
- EDN2 (endothelin 2)
- EGFL6 (EGF like domain multiple 6)
- EMX2 (empty spiracles homeobox 2)
- EMX2OS (EMX2 opposite strand/antisense RNA)
- ERBB4 (erb-b2 receptor tyrosine kinase 4)
- FAM107A (family with sequence similarity 107 member A)
- FAT2 (FAT atypical cadherin 2)
- FAT3 (FAT atypical cadherin 3)
- FBLN5 (fibulin 5)
- FGF18 (fibroblast growth factor 18)
- FILIP1 (filamin A interacting protein 1)
- FLJ23867
- FNDC1 (fibronectin type III domain containing 1)
- GFOD1 (Gfo/Idh/MocA-like oxidoreductase domain containing 1)
- HMX1 (H6 family homeobox 1)
- ICAM5 (intercellular adhesion molecule 5)
- IGFL1 (IGF like family member 1)
- IL1R2 (interleukin 1 receptor type 2)
- IL36R (interleukin 36 receptor)
- INSL3 (insulin like 3)
- KCNIP1 (potassium voltage-gated channel interacting protein 1)
- KCNK15 (potassium two pore domain channel subfamily K member 15)
- LHPP (phospholysine phosphohistidine inorganic pyrophosphate phosphatase)
- LIX1 (limb and CNS expressed 1)
- LMOD1 (leiomodin 1)
- LOC100129098 (uncharacterized LOC100129098)
- LOC100505555 (uncharacterized LOC100505555)
- LOC100506428
- LOC100506476
- LOC100506882
- LOC283392
- LOC401317
- LOC643733
- MACROD2 (mono-ADP ribosylhydrolase 2)
- MAGIX (MAGI family member, X-linked)
- MEOX1 (mesenchyme homeobox 1)
- MUC16 (mucin 16, cell surface associated)
- MYL7 (myosin light chain 7)
- NDST1 (N-deacetylase and N-sulfotransferase 1)
- NPPB (natriuretic peptide B)
- NPTX2 (neuronal pentraxin 2)
- NUP210L (nucleoporin 210 like)
- NYAP2 (neuronal tyrosine-phosphorylated phosphoinositide-3-kinase adaptor 2)
- PDGFB (platelet derived growth factor subunit B)
- PHACTR4 (phosphatase and actin regulator 4)
- PLD5 (phospholipase D family member 5)
- PLEKHA8P1 (pleckstrin homology domain containing A8 pseudogene 1)
- PNCK (pregnancy up-regulated nonubiquitous CaM kinase)
- PPP1R12B (protein phosphatase 1 regulatory subunit 12B)
- PPP1R14A (protein phosphatase 1 regulatory inhibitor subunit 14A)
- RAI2 (retinoic acid induced 2)
- RDH13 (retinol dehydrogenase 13)
- RFXANK (regulatory factor X associated ankyrin containing protein)
- RHEX (regulator of hemoglobinization and erythroid cell expansion)
- RNF144B (ring finger protein 144B)
- SCN1B (sodium voltage-gated channel beta subunit 1)
- SFTA2 (surfactant associated 2)
- SGIP1 (SH3GL interacting endocytic adaptor 1)
- SHISA9 (shisa family member 9)
- SLC34A2 (solute carrier family 34 member 2)
- SLC66A1LP (solute carrier family 66 member 1 like, pseudogene)
- SOWAHA (sosondowah ankyrin repeat domain family member A)
- SOX17 (SRY-box transcription factor 17)
- SPACA6 (sperm acrosome associated 6)
- SPON1 (spondin 1)
- SSC4D (scavenger receptor cysteine rich family member with 4 domains)
- STX19 (syntaxin 19)
- TENT4B (terminal nucleotidyltransferase 4B)
- TFPT (TCF3 fusion partner)
- TGM7 (transglutaminase 7)
- TNNC1 (troponin C1, slow skeletal and cardiac type)
- UBE2D2 (ubiquitin conjugating enzyme E2 D2)
- VTCN1 (V-set domain containing T cell activation inhibitor 1)
- WDR91 (WD repeat domain 91)
- WNT7A (Wnt family member 7A)

Gene list: OVCAR4 OVARY
